Ectopic rhythm
Homo sapiens, DisGeNET, curated associations

UMLS: C1399226
Class: Disease or Syndrome

Associated genes (11):
- SCN3B (sodium voltage-gated channel beta subunit 3): score 0.50; CLINGEN; 11 papers
- CACNA2D1 (calcium voltage-gated channel auxiliary subunit alpha2delta 1): score 0.30; CLINGEN; 4 papers
- CACNB2 (calcium voltage-gated channel auxiliary subunit beta 2): score 0.30; CLINGEN; 6 papers
- KCND3 (potassium voltage-gated channel subfamily D member 3): score 0.30; CLINGEN; 5 papers
- KCNJ8 (potassium inwardly rectifying channel subfamily J member 8): score 0.30; CLINGEN; 6 papers
- PKP2 (plakophilin 2): score 0.30; CLINGEN; 8 papers
- SCN1B (sodium voltage-gated channel beta subunit 1): score 0.30; CLINGEN; 7 papers
- SCN2B (sodium voltage-gated channel beta subunit 2): score 0.30; CLINGEN; 5 papers
- SCN10A (sodium voltage-gated channel alpha subunit 10): score 0.30; CLINGEN; 8 papers
- HCN4 (hyperpolarization activated cyclic nucleotide gated potassium channel 4): score 0.30; CLINGEN; 4 papers
- GPD1L (glycerol-3-phosphate dehydrogenase 1 like): score 0.30; CLINGEN; 3 papers
